Curated Gene Ontology annotations of one organism (part 4 of 13)
Evidence codes: EXP inferred from experiment; IDA direct assay; IEP expression pattern; IMP mutant phenotype; ISS sequence or structural similarity; NAS non-traceable author statement; ND no data; TAS traceable author statement

negative regulation of Rho protein signal transduction (biological process, GO:0035024)
- MYOC: involved in, ISS

negative regulation of T cell activation (biological process, GO:0050868)
- UFL1: involved in, ISS

negative regulation of T cell cytokine production (biological process, GO:0002725)
- FOXP3: involved in, ISS

negative regulation of T cell mediated immune response to tumor cell (biological process, GO:0002841)
- UFL1: involved in, ISS

negative regulation of T cell migration (biological process, GO:2000405)
- APOD: involved in, ISS

negative regulation of T cell proliferation (biological process, GO:0042130)
- Mafa-DRB: involved in, ISS
- mafa-DRB: involved in, ISS
- FOXP3: involved in, ISS

negative regulation of T-helper 17 cell differentiation (biological process, GO:2000320)
- FOXP3: involved in, ISS

negative regulation of TORC1 signaling (biological process, GO:1904262)
- SESN1: involved in, ISS

negative regulation of Wnt protein secretion (biological process, GO:0061358)
- OPRM1: involved in, ISS

negative regulation of Wnt signaling pathway (biological process, GO:0030178)
- GNB2L1: involved in, ISS
- SOX30 (Transcription factor SOX-30): involved in, ISS

negative regulation of activation of membrane attack complex (biological process, GO:0001971)
- CD59 (CD59 glycoprotein): involved in, ISS

negative regulation of activation-induced cell death of T cells (biological process, GO:0070236)
- I7GHE1: involved in, ISS

negative regulation of adenylate cyclase-activating G protein-coupled receptor signaling pathway (biological process, GO:0106072)
- ASIP: involved in, ISS

negative regulation of amyloid fibril formation (biological process, GO:1905907)
- APOE: involved in, ISS

negative regulation of amyloid precursor protein biosynthetic process (biological process, GO:0042985)
- ITM2B (Integral membrane protein 2B): involved in, ISS

negative regulation of amyloid-beta formation (biological process, GO:1902430)
- PIN1 (Peptidyl-prolyl cis-trans isomerase NIMA-interacting 1): involved in, ISS

negative regulation of angiogenesis (biological process, GO:0016525)
- SARS1: involved in, ISS

negative regulation of apoptotic process (biological process, GO:0043066)
- NAA35 (N-alpha-acetyltransferase 35, NatC auxiliary subunit): involved in, ISS
- PPT1: involved in, ISS
- GLO1 (Lactoylglutathione lyase): involved in, ISS
- CTH: involved in, ISS
- IL4 (Interleukin-4): involved in, ISS
- CAPN3: involved in, ISS
- CLN3: involved in, ISS
- FSTL1: involved in, ISS
- FFAR4: involved in, ISS
- DYRK3: involved in, ISS

negative regulation of appetite (biological process, GO:0032099)
- GDF15: involved in, ISS

negative regulation of astrocyte differentiation (biological process, GO:0048712)
- Q5ISP8: involved in, ISS

negative regulation of autophagy (biological process, GO:0010507)
- SIRT2: involved in, ISS

negative regulation of axon extension (biological process, GO:0030517)
- MT3: involved in, ISS
- RTN4R: involved in, ISS

negative regulation of axon regeneration (biological process, GO:0048681)
- RTN4R: involved in, ISS

negative regulation of axonogenesis (biological process, GO:0050771)
- GDI1: involved in, ISS

negative regulation of bone development (biological process, GO:1903011)
- BGLAP: involved in, ISS

negative regulation of brown fat cell differentiation (biological process, GO:1903444)
- PIN1: involved in, ISS

negative regulation of cGAS/STING signaling pathway (biological process, GO:0160049)
- PRMT5: involved in, ISS

negative regulation of canonical NF-kappaB signal transduction (biological process, GO:0043124)
- TNFAIP3: involved in, ISS

negative regulation of canonical Wnt signaling pathway (biological process, GO:0090090)
- LMBR1L: involved in, ISS
- UBAC2 (Ubiquitin-associated domain-containing protein 2): involved in, ISS

negative regulation of cardiac muscle cell differentiation (biological process, GO:2000726)
- G7PGY1: involved in, ISS

negative regulation of cardiac muscle cell proliferation (biological process, GO:0060044)
- Q5ISP8: involved in, ISS

negative regulation of cardiac muscle hypertrophy (biological process, GO:0010614)
- MRGPRD: involved in, ISS

negative regulation of cell adhesion (biological process, GO:0007162)
- DEFB118: involved in, ISS
- CBLL1: involved in, ISS

negative regulation of cell adhesion mediated by integrin (biological process, GO:0033629)
- EPHA2: involved in, ISS

negative regulation of cell cycle (biological process, GO:0045786)
- THAP5 (THAP domain-containing protein 5): involved in, ISS
- G7PGY1: involved in, ISS
- HPGD: involved in, ISS

negative regulation of cell differentiation (biological process, GO:0045596)
- TENT5C: involved in, ISS

negative regulation of cell growth (biological process, GO:0030308)
- G7NXS8: involved in, ISS
- Q4R461: involved in, ISS
- PPT1: involved in, ISS
- GNB2L1: involved in, ISS
- TSPYL2: involved in, ISS
- RBBP7: involved in, ISS
- GJA1: involved in, ISS
- MT3: involved in, ISS
- TP53: involved in, ISS

negative regulation of cell migration (biological process, GO:0030336)
- DNAI3: involved in, ISS
- G7PZZ9: involved in, ISS

negative regulation of cell motility (biological process, GO:2000146)
- NHERF1: involved in, ISS

negative regulation of cell population proliferation (biological process, GO:0008285)
- G7PB17: involved in, ISS
- Q4R461: involved in, ISS
- G7PGY1: involved in, ISS
- Q4R993: involved in, ISS
- Q4R3D3: involved in, ISS
- FOXP3: involved in, ISS

negative regulation of cell-matrix adhesion (biological process, GO:0001953)
- MYOC: involved in, ISS

negative regulation of centriole elongation (biological process, GO:1903723)
- POC5: involved in, ISS

negative regulation of centriole replication (biological process, GO:0046600)
- CDK5RAP2: involved in, ISS

negative regulation of chemokine (C-C motif) ligand 5 production (biological process, GO:0071650)
- MUL1: involved in, ISS

negative regulation of cholesterol storage (biological process, GO:0010887)
- CES1: involved in, ISS
- TTC39B: involved in, ISS

negative regulation of chondrocyte differentiation (biological process, GO:0032331)
- EFEMP1: involved in, ISS

negative regulation of circadian rhythm (biological process, GO:0042754)
- CRY1: involved in, ISS

negative regulation of complement activation (biological process, GO:0045916)
- CD59: involved in, ISS

negative regulation of complement-dependent cytotoxicity (biological process, GO:1903660)
- CD59: involved in, ISS

negative regulation of cytokine production (biological process, GO:0001818)
- FOXP3: involved in, ISS
- FFAR4: involved in, ISS

negative regulation of cytokine production involved in immune response (biological process, GO:0002719)
- IL10: involved in, ISS

negative regulation of cytokine production involved in inflammatory response (biological process, GO:1900016)
- APOD: involved in, ISS

negative regulation of cytosolic calcium ion concentration (biological process, GO:0051481)
- OPRM1: involved in, ISS

negative regulation of defense response to virus by host (biological process, GO:0050689)
- MUL1: involved in, ISS

negative regulation of dendrite extension (biological process, GO:1903860)
- OSTN (Osteocrin): involved in, ISS

negative regulation of double-strand break repair via nonhomologous end joining (biological process, GO:2001033)
- MRE11: involved in, ISS

negative regulation of eosinophil extravasation (biological process, GO:2000420)
- Q95J39: involved in, ISS

negative regulation of epithelial cell proliferation (biological process, GO:0050680)
- Q4R461: involved in, ISS
- Q4R993: involved in, ISS

negative regulation of epithelial to mesenchymal transition (biological process, GO:0010719)
- SPRY2: involved in, ISS

negative regulation of extrinsic apoptotic signaling pathway (biological process, GO:2001237)
- AR: acts upstream of, ISS
- PSME3 (Proteasome activator complex subunit 3): involved in, ISS

negative regulation of fat cell differentiation (biological process, GO:0045599)
- SIRT2: involved in, ISS

negative regulation of fibroblast proliferation (biological process, GO:0048147)
- Q4R5X4: involved in, ISS

negative regulation of focal adhesion assembly (biological process, GO:0051895)
- APOD: involved in, ISS

negative regulation of formation of translation preinitiation complex (biological process, GO:1901194)
- RPL13A (Large ribosomal subunit protein uL13): involved in, ISS

negative regulation of gene expression (biological process, GO:0010629)
- Q4R3H3 (Daxx histone-binding domain-containing protein): involved in, ISS
- ID2: involved in, ISS
- Pou5f1 (POU domain protein): involved in, ISS
- A0A2K5U0U5: involved in, ISS

negative regulation of gene expression, epigenetic (biological process, GO:0045814)
- SUV39H2: involved in, ISS
- EZH2: involved in, ISS

negative regulation of gluconeogenesis (biological process, GO:0045721)
- CRY1: involved in, ISS
- SIRT6: involved in, ISS

negative regulation of glycolytic process (biological process, GO:0045820)
- SIRT6: involved in, ISS

negative regulation of growth (biological process, GO:0045926)
- MT2: involved in, ISS

negative regulation of growth hormone receptor signaling pathway (biological process, GO:0060400)
- GDF15: involved in, ISS

negative regulation of hematopoietic stem cell proliferation (biological process, GO:1902034)
- TSC22D1 (TSC22 domain family protein 1): involved in, ISS

negative regulation of hippo signaling (biological process, GO:0035331)
- STRIP1 (Striatin-interacting protein 1): involved in, ISS

negative regulation of immune response (biological process, GO:0050777)
- FOXP3: involved in, ISS

negative regulation of inflammatory response (biological process, GO:0050728)
- Q95J39: involved in, ISS
- IL10: involved in, ISS
- TNFAIP3: involved in, ISS
- FFAR4: involved in, ISS

negative regulation of innate immune response (biological process, GO:0045824)
- MUL1: involved in, ISS
- TRAFD1 (TRAF-type zinc finger domain-containing protein 1): involved in, ISS
- TNFAIP3: involved in, ISS

negative regulation of integrin activation (biological process, GO:0033624)
- Q95J39: involved in, ISS

negative regulation of interleukin-10 production (biological process, GO:0032693)
- FOXP3: involved in, ISS

negative regulation of interleukin-2 production (biological process, GO:0032703)
- FOXP3: involved in, ISS

negative regulation of interleukin-4 production (biological process, GO:0032713)
- FOXP3: involved in, ISS

negative regulation of interleukin-6 production (biological process, GO:0032715)
- IL10: involved in, ISS

negative regulation of intracellular estrogen receptor signaling pathway (biological process, GO:0033147)
- CNOT9 (CCR4-NOT transcription complex subunit 9): involved in, ISS

negative regulation of lens fiber cell differentiation (biological process, GO:1902747)
- SPRY2: involved in, ISS

negative regulation of lipopolysaccharide-mediated signaling pathway (biological process, GO:0031665)
- DEFB118: involved in, ISS

negative regulation of lipoprotein lipid oxidation (biological process, GO:0060588)
- APOD: involved in, ISS

negative regulation of lysosomal protein catabolic process (biological process, GO:1905166)
- LAPTM4B: involved in, ISS

negative regulation of mRNA splicing, via spliceosome (biological process, GO:0048025)
- RBMX: involved in, ISS
- RNPS1 (RNA-binding protein with serine-rich domain 1): involved in, ISS

negative regulation of macrophage cytokine production (biological process, GO:0010936)
- G7PB17: involved in, ISS
- Q4R461: involved in, ISS

negative regulation of membrane protein ectodomain proteolysis (biological process, GO:0051045)
- IL10: involved in, ISS

negative regulation of mitotic centrosome separation (biological process, GO:0046603)
- KIF25: involved in, ISS

negative regulation of monocyte chemotactic protein-1 production (biological process, GO:0071638)
- APOD: involved in, ISS

negative regulation of multicellular organism growth (biological process, GO:0040015)
- GDF15: involved in, ISS

negative regulation of myoblast proliferation (biological process, GO:2000818)
- MSTN: involved in, ISS

negative regulation of neuron apoptotic process (biological process, GO:0043524)
- SOD1: involved in, ISS
- PPT1: involved in, ISS
- PRKCG (Protein kinase C gamma type): involved in, ISS
- MT3: involved in, ISS

negative regulation of neuron projection development (biological process, GO:0010977)
- RTN4R: involved in, ISS

negative regulation of nitric oxide biosynthetic process (biological process, GO:0045019)
- OPRM1: involved in, ISS

negative regulation of nuclear receptor-mediated glucocorticoid signaling pathway (biological process, GO:2000323)
- CRY1: involved in, ISS

negative regulation of oligodendrocyte progenitor proliferation (biological process, GO:0070446)
- SIRT2: involved in, ISS

negative regulation of osteoclast differentiation (biological process, GO:0045671)
- MAFB: involved in, ISS
- IL4: involved in, ISS

negative regulation of oxidoreductase activity (biological process, GO:0051354)
- MT3: involved in, ISS

negative regulation of p38MAPK cascade (biological process, GO:1903753)
- A0A2K5VGW8: involved in, ISS

negative regulation of peptidyl-threonine phosphorylation (biological process, GO:0010801)
- SIRT2: involved in, ISS

negative regulation of phagocytosis (biological process, GO:0050765)
- GNB2L1: involved in, ISS

negative regulation of phosphatidylinositol 3-kinase/protein kinase B signal transduction (biological process, GO:0051898)
- MUL1: involved in, ISS
- NHERF1: involved in, ISS

negative regulation of platelet-derived growth factor receptor signaling pathway (biological process, GO:0010642)
- APOD: involved in, ISS
- NHERF1: involved in, ISS

negative regulation of programmed cell death (biological process, GO:0043069)
- TSC22D1: acts upstream of, ISS

negative regulation of proteasomal protein catabolic process (biological process, GO:1901799)
- PRKCG: involved in, ISS

negative regulation of proteasomal ubiquitin-dependent protein catabolic process (biological process, GO:0032435)
- HSP90AB1 (Heat shock protein HSP 90-beta): involved in, ISS

negative regulation of protein K63-linked ubiquitination (biological process, GO:1900045)
- CEP63: involved in, ISS

negative regulation of protein catabolic process (biological process, GO:0042177)
- SIRT2: involved in, ISS

negative regulation of protein import into nucleus (biological process, GO:0042308)
- APOD: involved in, ISS
- SIRT6: involved in, ISS

negative regulation of protein kinase activity (biological process, GO:0006469)
- GSKIP: involved in, ISS

negative regulation of protein sumoylation (biological process, GO:0033234)
- CAPN3: involved in, ISS

negative regulation of protein targeting to membrane (biological process, GO:0090315)
- GDI1: involved in, ISS

negative regulation of protein ubiquitination (biological process, GO:0031397)
- SPRY2: involved in, ISS
- CRY1: involved in, ISS
- PRKCG: involved in, ISS
- UFL1: involved in, ISS
- BEX1 (Protein BEX1): involved in, ISS

negative regulation of protein-containing complex assembly (biological process, GO:0031333)
- AIDA: involved in, ISS (has input UniProtKB:O35625)

negative regulation of reactive oxygen species metabolic process (biological process, GO:2000378)
- SIRT2: involved in, ISS

negative regulation of retinoic acid biosynthetic process (biological process, GO:1900053)
- HSD17B5: involved in, ISS

negative regulation of retinoic acid receptor signaling pathway (biological process, GO:0048387)
- EZH2: involved in, ISS

negative regulation of satellite cell differentiation (biological process, GO:1902725)
- MSTN: involved in, ISS

negative regulation of shelterin complex assembly (biological process, GO:1904791)
- ZNF827: involved in, ISS

negative regulation of skeletal muscle satellite cell proliferation (biological process, GO:1902723)
- MSTN: involved in, ISS

negative regulation of small GTPase mediated signal transduction (biological process, GO:0051058)
- ARHGAP12: involved in, ISS

negative regulation of smooth muscle cell proliferation (biological process, GO:0048662)
- APOD: involved in, ISS
- Q4R5A0: involved in, ISS

negative regulation of smooth muscle cell-matrix adhesion (biological process, GO:2000098)
- APOD: involved in, ISS

negative regulation of somatostatin secretion (biological process, GO:0090275)
- FFAR4: involved in, ISS

negative regulation of stem cell differentiation (biological process, GO:2000737)
- YTHDF2: involved in, ISS

negative regulation of stress fiber assembly (biological process, GO:0051497)
- MYOC: involved in, ISS

negative regulation of striated muscle contraction (biological process, GO:0045988)
- Q4R8B2: involved in, ISS

negative regulation of syncytium formation by plasma membrane fusion (biological process, GO:0034242)
- ERVFRD-1 (Syncytin-2): involved in, ISS

negative regulation of transcription by RNA polymerase II (biological process, GO:0000122)
- FASLG (Tumor necrosis factor ligand superfamily member 6): involved in, ISS
- CRY1: involved in, ISS
- G7PGY1: acts upstream of, ISS
- SOX14: involved in, ISS
- SARS1: involved in, ISS
- DDX5: involved in, ISS
- EZH2: involved in, ISS
- SIRT6: involved in, IMP PMID:30135584
- FOXP3: involved in, ISS
- TBL1X (F-box-like/WD repeat-containing protein TBL1X): involved in, ISS
- SOX30: involved in, ISS
- SIRT2: involved in, ISS

negative regulation of transcription elongation by RNA polymerase II (biological process, GO:0034244)
- SIRT6: involved in, ISS

negative regulation of transforming growth factor beta receptor signaling pathway (biological process, GO:0030512)
- SPRY2: involved in, ISS

negative regulation of transforming growth factor beta1 production (biological process, GO:0032911)
- LAPTM4B: involved in, ISS

negative regulation of translation (biological process, GO:0017148)
- RPL13A: involved in, ISS
- RBM4: involved in, ISS

negative regulation of translation in response to stress (biological process, GO:0032055)
- RBM4: involved in, ISS

negative regulation of translational initiation (biological process, GO:0045947)
- RBM4: involved in, ISS

negative regulation of type I interferon production (biological process, GO:0032480)
- RNF125: involved in, ISS

negative regulation of type I interferon-mediated signaling pathway (biological process, GO:0060339)
- MUL1: involved in, ISS
- YTHDF2: involved in, ISS

negative regulation of type II interferon production (biological process, GO:0032689)
- Mafa-DRB: involved in, ISS
- mafa-DRB: involved in, ISS
- FOXP3: involved in, ISS

negative regulation of vascular endothelial growth factor production (biological process, GO:1904046)
- SARS1: involved in, ISS

nephric duct morphogenesis (biological process, GO:0072178)
- Q5ISK2: involved in, ISS

nervous system development (biological process, GO:0007399)
- TPP1: involved in, ISS PMID:14609438
- PPT1: involved in, ISS

netrin-activated signaling pathway (biological process, GO:0038007)
- TUBB3: involved in, ISS

neural precursor cell proliferation (biological process, GO:0061351)
- HEATR1 (HEAT repeat-containing protein 1): involved in, ISS

neural tube formation (biological process, GO:0001841)
- SLC39A12 (Zinc transporter ZIP12): involved in, ISS

neurofilament cytoskeleton organization (biological process, GO:0060052)
- SOD1: involved in, ISS

neurogenesis (biological process, GO:0022008)
- CDK5RAP2: involved in, ISS

neuron cellular homeostasis (biological process, GO:0070050)
- IFNB1: involved in, ISS

neuron differentiation (biological process, GO:0030182)
- ITM2C (Integral membrane protein 2C): involved in, ISS
- SIRT6: involved in, IMP PMID:30135584

neuron fate commitment (biological process, GO:0048663)
- ID2: acts upstream of, ISS

neuron migration (biological process, GO:0001764)
- SEPTIN4: involved in, ISS
- CCK: involved in, ISS PMID:15152034

neuron projection development (biological process, GO:0031175)
- BLOC1S2: involved in, ISS
- MYOC: involved in, ISS
- APP: involved in, ISS
- ATCAY: involved in, ISS
- APOE: involved in, ISS
- TOR1A: involved in, ISS

neuron projection extension (biological process, GO:1990138)
- SLC39A12: involved in, ISS

neuron remodeling (biological process, GO:0016322)
- APP: involved in, ISS

neuronal signal transduction (biological process, GO:0023041)
- RTN4R: involved in, ISS

neurotransmitter receptor cycle (biological process, GO:0099627)
- NSG1: involved in, ISS

neutrophil activation (biological process, GO:0042119)
- CAMP (Cathelicidin antimicrobial peptide): involved in, ISS

neutrophil-mediated killing of gram-negative bacterium (biological process, GO:0070945)
- DAO: involved in, ISS

nickel cation transport (biological process, GO:0015675)
- SLC41A2: involved in, ISS

non-canonical Wnt signaling pathway (biological process, GO:0035567)
- MYOC: involved in, ISS

nuclear envelope organization (biological process, GO:0006998)
- TOR1A: involved in, ISS

nuclear export (biological process, GO:0051168)
- LSG1 (Large subunit GTPase 1 homolog): involved in, ISS

nuclear membrane organization (biological process, GO:0071763)
- TOR1A: involved in, ISS

nuclear speck organization (biological process, GO:0035063)
- DYRK3: involved in, ISS

nuclear-transcribed mRNA catabolic process (biological process, GO:0000956)
- DDX5: involved in, ISS

nuclear-transcribed mRNA catabolic process, nonsense-mediated decay (biological process, GO:0000184)
- EIF3E (Eukaryotic translation initiation factor 3 subunit E): involved in, ISS

nucleosome assembly (biological process, GO:0006334)
- A0A2K5U0U5: involved in, ISS

nucleotide-excision repair (biological process, GO:0006289)
- ERCC3: involved in, ISS
- TP53: involved in, ISS

nucleus localization (biological process, GO:0051647)
- KIF25: involved in, ISS

obsolete phagosome-lysosome docking (biological process, GO:0090384)
- CLN3: involved in, ISS

oligodendrocyte apoptotic process (biological process, GO:0097252)
- TP53: involved in, ISS

oligodendrocyte development (biological process, GO:0014003)
- EIF2B3: involved in, ISS
- EIF2B1: involved in, ISS

oligosaccharide biosynthetic process (biological process, GO:0009312)
- Q4R5R1 (Serine hydrolase RBBP9): involved in, ISS

oocyte maturation (biological process, GO:0001556)
- YTHDF2: involved in, ISS

oogenesis (biological process, GO:0048477)
- HORMAD1: involved in, ISS
- RBM46: involved in, ISS

organelle assembly (biological process, GO:0070925)
- YTHDF2: involved in, ISS

organelle disassembly (biological process, GO:1903008)
- DYRK3: involved in, ISS

osteoblast differentiation (biological process, GO:0001649)
- G7PGY1: involved in, ISS
- MYOC: involved in, ISS
- Q5ISP8: involved in, ISS
- EPHA2: involved in, ISS

osteoclast differentiation (biological process, GO:0030316)
- EPHA2: involved in, ISS

outer dynein arm assembly (biological process, GO:0036158)
- DNAAF8 (Dynein axonemal assembly factor 8): involved in, ISS
- DAW1: acts upstream of positive effect, ISS

ovarian follicle development (biological process, GO:0001541)
- SOD1: involved in, ISS

oviduct development (biological process, GO:0060066)
- Q5ISK2: involved in, ISS

oviduct epithelium development (biological process, GO:0035846)
- Q5ISK2: involved in, ISS

ovulation (biological process, GO:0030728)
- HPGD: involved in, IEP PMID:15522934

paramesonephric duct development (biological process, GO:0061205)
- Q5ISK2: involved in, ISS

parturition (biological process, GO:0007567)
- HPGD: involved in, ISS

pattern specification process (biological process, GO:0007389)
- Q5ISK2: involved in, ISS

penetration of zona pellucida (biological process, GO:0007341)
- SPAM1 (Hyaluronidase PH-20): involved in, IMP PMID:10369396

peptide catabolic process (biological process, GO:0043171)
- TPP1: involved in, ISS PMID:14609438

peptide metabolic process (biological process, GO:0006518)
- G7NZK8: involved in, ISS

peptidyl-lysine deacetylation (biological process, GO:0034983)
- SIRT2: involved in, ISS

peptidyl-methionine modification (biological process, GO:0018206)
- APOA2 (Apolipoprotein A-II): involved in, ISS
- APOA1 (Apolipoprotein A-I): involved in, ISS

peptidyl-tyrosine phosphorylation (biological process, GO:0018108)
- EFEMP1: involved in, ISS
- HCK (Tyrosine-protein kinase HCK): involved in, ISS

peptidyl-tyrosine sulfation (biological process, GO:0006478)
- TPST2 (Protein-tyrosine sulfotransferase 2): involved in, ISS

pericentric heterochromatin formation (biological process, GO:0031508)
- SUV39H2: involved in, ISS
- G2E3: involved in, ISS
- SIRT6: involved in, ISS

peripheral nervous system axon regeneration (biological process, GO:0014012)
- APOD: involved in, ISS

peripheral nervous system myelin maintenance (biological process, GO:0032287)
- SOD1: involved in, ISS

peroxisome organization (biological process, GO:0007031)
- PEX6 (Peroxisomal ATPase PEX6): involved in, ISS
- PEX3 (Peroxisomal biogenesis factor 3): involved in, ISS
- PEX10 (Peroxisome biogenesis factor 10): involved in, ISS

phagocytosis (biological process, GO:0006909)
- TAFA4: involved in, ISS

phagocytosis, engulfment (biological process, GO:0006911)
- CDC42: involved in, ISS
- G7P4P6: involved in, ISS
- ARHGAP12: involved in, ISS

phagosome-lysosome fusion (biological process, GO:0090385)
- ARL8B: involved in, ISS
- CLN3: involved in, ISS

phosphatidylinositol 3-kinase/protein kinase B signal transduction (biological process, GO:0043491)
- FCGR3A: involved in, ISS

phosphatidylserine catabolic process (biological process, GO:0006660)
- ABHD12: involved in, ISS
- ABHD16A: involved in, ISS

phospholipase C-activating G protein-coupled receptor signaling pathway (biological process, GO:0007200)
- MRGPRX2: involved in, ISS
- MRGPRD: involved in, ISS
- OPRM1: involved in, ISS
- FFAR4: involved in, ISS

phospholipid catabolic process (biological process, GO:0009395)
- ABHD12: involved in, ISS

phototransduction, visible light (biological process, GO:0007603)
- G8F3Z1: involved in, ISS (occurs in pinealocyte)
- RHO: involved in, ISS

piRNA processing (biological process, GO:0034587)
- DDX4: involved in, ISS
- HENMT1: involved in, ISS
- MAEL (Protein maelstrom homolog): involved in, ISS

plasma membrane phospholipid scrambling (biological process, GO:0017121)
- SERINC5: involved in, ISS

plasma membrane raft organization (biological process, GO:0044857)
- FA2H: involved in, ISS
- CLN3: involved in, ISS

plasma membrane repair (biological process, GO:0001778)
- ARL8B: involved in, ISS

plasma membrane to endosome transport (biological process, GO:0048227)
- RAB5A: involved in, ISS

platelet aggregation (biological process, GO:0070527)
- P2RY12: involved in, ISS

polar body extrusion after meiotic divisions (biological process, GO:0040038)
- SPIRE1: involved in, ISS

porphyrin-containing compound biosynthetic process (biological process, GO:0006779)
- PPOX: involved in, ISS

positive chemotaxis (biological process, GO:0050918)
- Q95K97: involved in, ISS

positive regulation of ATP-dependent activity (biological process, GO:0032781)
- RGN: involved in, ISS
- Q95K97: involved in, ISS

positive regulation of B cell apoptotic process (biological process, GO:0002904)
- IL10: involved in, ISS

positive regulation of B cell proliferation (biological process, GO:0030890)
- IL4: involved in, ISS

positive regulation of CD8-positive, alpha-beta cytotoxic T cell extravasation (biological process, GO:2000454)
- I7GHE1: involved in, ISS

positive regulation of D-glucose import across plasma membrane (biological process, GO:0046326)
- PTH (Parathyroid hormone): involved in, ISS

positive regulation of DNA binding (biological process, GO:0043388)
- SIRT2: involved in, ISS

positive regulation of DNA damage response, signal transduction by p53 class mediator (biological process, GO:0043517)
- DDX5: involved in, ISS

positive regulation of DNA repair (biological process, GO:0045739)
- Q95K97: involved in, ISS

positive regulation of DNA-templated transcription (biological process, GO:0045893)
- Q4R658 (Hypoxia-inducible factor 1-alpha): involved in, ISS
- G7PB17: involved in, ISS
- DNAJC2 (DnaJ homolog subfamily C member 2): involved in, ISS
- MAFB: involved in, ISS
- ID2: involved in, ISS (has input UniProtKB:P35428)
- ZNF541: involved in, ISS
- Q5ISK2: involved in, ISS
- Q4R3D3: involved in, ISS
- USP16: involved in, ISS
- FAM170A: involved in, ISS
- MT3: involved in, ISS
- CAPN3: involved in, ISS
- KAT6B: involved in, ISS
- FOXP3: involved in, ISS
- TBL1X: involved in, ISS
- CDK5RAP2: involved in, ISS
- Q4R501 (CCHC-type zinc finger nucleic acid binding protein): involved in, ISS

positive regulation of ERK1 and ERK2 cascade (biological process, GO:0070374)
- FSHR: involved in, ISS
- MT3: involved in, ISS
- OPRM1: involved in, ISS
- FFAR4: involved in, ISS

positive regulation of G1/S transition of mitotic cell cycle (biological process, GO:1900087)
- G7P4P6: involved in, ISS
- Q95K97: involved in, ISS

positive regulation of GTPase activity (biological process, GO:0043547)
- BCAR3: involved in, ISS
- GNB2L1: involved in, ISS
- EZH2: involved in, ISS
- RGS8: involved in, ISS
- RTN4R: involved in, ISS

positive regulation of Golgi to plasma membrane protein transport (biological process, GO:0042998)
- GNB2L1: involved in, ISS
- CLN3: involved in, ISS

positive regulation of MAP kinase activity (biological process, GO:0043406)
- EZH2: involved in, ISS

positive regulation of MAPK cascade (biological process, GO:0043410)
- TRIM5: involved in, ISS
- BCAR3: involved in, ISS
- SOD1: acts upstream of or within, ISS
- Q95K97: involved in, ISS

positive regulation of MHC class II biosynthetic process (biological process, GO:0045348)
- IL4: involved in, ISS

positive regulation of NLRP3 inflammasome complex assembly (biological process, GO:1900227)
- MYD88: involved in, ISS

positive regulation of RNA splicing (biological process, GO:0033120)
- RBM22: involved in, ISS

positive regulation of Rho protein signal transduction (biological process, GO:0035025)
- RTN4R: involved in, ISS

positive regulation of SMAD protein signal transduction (biological process, GO:0060391)
- Q4R461: involved in, ISS
- G7PGY1: involved in, ISS

Organism: Macaca fascicularis
